neurogenesis
Xenopus laevis, Gene Ontology annotations

Generation of cells within the nervous system.

Identifier: GO:0022008
Synonyms: nervous system cell generation
Parent terms: is a cell differentiation; part of nervous system development
Child terms with annotated genes: gliogenesis (6); generation of neurons (124)
Aspect: biological process
Evidence codes: IDA direct assay; IEA electronic annotation; IEP expression pattern; IMP mutant phenotype; ISS sequence or structural similarity

Genes annotated directly (14):
- cirbp.S (cold inducible RNA binding protein S homeolog): acts upstream of or within, IMP PMID:16600183; IMP PMID:18687117; IEA
- foxb1.S (forkhead box B1 S homeolog): acts upstream of or within, IEP PMID:11404077
- dvl2.L (dishevelled segment polarity protein 2 L homeolog): acts upstream of or within, IMP PMID:7600981
- nr6a1.S (nuclear receptor subfamily 6 group A member 1 S homeolog): acts upstream of or within, IMP PMID:12729562
- irx1.S (iroquois homeobox 1 S homeolog): acts upstream of or within, ISS
- cirbp.L (cold inducible RNA binding protein L homeolog): acts upstream of or within, IMP PMID:16600183; IEA
- irx1.L (iroquois homeobox 1 L homeolog): acts upstream of or within, IMP PMID:11171338
- dmrta2.S (DMRT like family A2 S homeolog): acts upstream of or within, IMP PMID:23064029
- akirin2.S (akirin 2 S homeolog): acts upstream of or within, IDA PMID:28193841
- zic1.S (Zic family zinc finger 1 S homeolog): acts upstream of or within, IMP PMID:9435279
- vxn.L (vexin L homeolog): acts upstream of or within, IMP PMID:29518376; IEA
- rita1.L (RBPJ interacting and tubulin associated 1 L homeolog): acts upstream of or within, IMP PMID:21102556
- lhx1.L (LIM homeobox 1 L homeolog): acts upstream of or within, IMP PMID:7990959
- prmt1.L (protein arginine methyltransferase 1 L homeolog): acts upstream of or within, IMP PMID:16214893

Genes annotated directly: acts upstream of or within, IEA (5):
nav3.S, nav1.L, nav2.S, nav2.L, nav3.L

Further genes annotated to more specific terms (124):
- abitram.S (actin binding transcription modulator S homeolog)
- agtpbp1.L (ATP/GTP binding carboxypeptidase 1 L homeolog)
- app.L (amyloid beta precursor protein L homeolog)
- arl3.S (ARF like GTPase 3 S homeolog)
- armc8.L (armadillo repeat containing 8 L homeolog)
- ascl1.L (achaete-scute family bHLH transcription factor 1 L homeolog)
- atat1.S (alpha tubulin acetyltransferase 1 S homeolog)
- atoh7.S (atonal bHLH transcription factor 7 S homeolog)
- baiap2.L (BAI1-associated protein 2 L homeolog)
- bcan.S (brevican S homeolog)
- bmp7.L (bone morphogenetic protein 7, gene 1 L homeolog)
- bmp7.S (bone morphogenetic protein 7, gene 1 S homeolog)
- camsap1.S (calmodulin regulated spectrin associated protein 1 S homeolog)
- camsap2.L (calmodulin regulated spectrin associated protein family member 2 L homeolog)
- camsap2.S (calmodulin regulated spectrin associated protein family member 2 S homeolog)
- camsap3.L (calmodulin regulated spectrin associated protein family member 3 L homeolog)
- cav1.L (caveolin 1 L homeolog)
- cdc42.L (cell division cycle 42 L homeolog)
- cdc42.S (cell division cycle 42 S homeolog)
- cdh2.L (cadherin 2 L homeolog)
- cdk5.L (cyclin-dependent kinase 5 L homeolog)
- celsr2.L (cadherin EGF LAG seven-pass G-type receptor 2 L homeolog)
- crx.L (cone-rod homeobox L homeolog)
- crx.S (cone-rod homeobox S homeolog)
- ctnna2.L (catenin alpha 2 L homeolog)
- ctnnb1.S (catenin beta 1 S homeolog)
- dcc.L (DCC netrin 1 receptor L homeolog)
- dcc.S (DCC netrin 1 receptor S homeolog)
- dclk1.S (doublecortin like kinase 1 S homeolog)
- dcx.L (doublecortin L homeolog)
- dcx.S (doublecortin S homeolog)
- dll1.L (delta-like 1 L homeolog)
- dll1.S (delta-like 1 S homeolog)
- dll3.L (delta like canonical Notch ligand 3 L homeolog)
- dlx2.L (distal-less homeobox 2 L homeolog)
- draxin.L (dorsal inhibitory axon guidance protein L homeolog)
- draxin.S (dorsal inhibitory axon guidance protein S homeolog)
- ephb1.S (EPH receptor B1 S homeolog)
- ercc2.L (excision repair cross-complementation group 2 L homeolog)
- fat3.L (FAT atypical cadherin 3 L homeolog)
- fat3.S (FAT atypical cadherin 3 S homeolog)
- fat4.L (FAT atypical cadherin 4 L homeolog)
- fat4.S (FAT atypical cadherin 4 S homeolog)
- fgf13.L (fibroblast growth factor 13 L homeolog)
- flrt3.S (fibronectin leucine rich transmembrane protein 3 S homeolog)
- foxn4.S (forkhead box N4 S homeolog)
- fzd5.S (frizzled class receptor 5 S homeolog)
- gdf6.L (growth differentiation factor 6 L homeolog)
- gdnf.L (glial cell derived neurotrophic factor L homeolog)
- hspa5.L (heat shock protein family A (Hsp70) member 5 L homeolog)
- id2.L (inhibitor of DNA binding 2 L homeolog)
- id2.S (inhibitor of DNA binding 2 S homeolog)
- igf3.L (insulin-like growth factor 3 L homeolog)
- impact.L (impact RWD domain protein L homeolog)
- isl1.S (ISL LIM homeobox 1 S homeolog)
- isl2.L (ISL LIM homeobox 2 L homeolog)
- isl2.S (ISL LIM homeobox 2 S homeolog)
- jag1.L (jagged 1 L homeolog)
- jag1.S (jagged 1 S homeolog)
- l1cam.S (L1 cell adhesion molecule S homeolog)
- lamb4.L (laminin subunit beta 4 L homeolog)
- lhx9.S (LIM homeobox 9 S homeolog)
- llph.S (LLPH S homeolog)
- lmx1a.L (LIM homeobox transcription factor 1 alpha L homeolog)
- lmx1a.S (LIM homeobox transcription factor 1 alpha S homeolog)
- lmx1b.S (LIM homeobox transcription factor 1, beta, gene 1 S homeolog)
- lrp6.L (LDL receptor related protein 6 L homeolog)
- mettl14.L (methyltransferase 14, N6-adenosine-methyltransferase non-catalytic subunit L homeolog)
- mnx1.L (motor neuron and pancreas homeobox 1 L homeolog)
- mnx1.S (motor neuron and pancreas homeobox 1 S homeolog)
- mturn.S (maturin, neural progenitor differentiation regulator homolog (Xenopus) S homeolog)
- myo7a.L (myosin 7a L homeolog)
- ncdn.S (neurochondrin S homeolog)
- ndnf.L (neuron-derived neurotrophic factor L homeolog)
- neurod4.L (neuronal differentiation 4 L homeolog)
- notch1.L (notch 1 receptor L homeolog)
- nrp1.L (neuropilin 1 L homeolog)
- nrp2.L (neuropilin 2 L homeolog)
- nrp2.S (neuropilin 2 S homeolog)
- nyap1.L (neuronal tyrosine-phosphorylated phosphoinositide-3-kinase adaptor 1 L homeolog)
- olig2.L (oligodendrocyte lineage transcription factor 2 L homeolog)
- pacsin1.S (protein kinase C and casein kinase substrate in neurons 1 S homeolog)
- pak1.S (p21 protein (Cdc42/Rac)-activated kinase 1 S homeolog)
- pals1.L (protein associated with LIN7 1, MAGUK p55 family member L homeolog)
- plxna3.L (plexin A3 L homeolog)
- plxna4.L (plexin A4 L homeolog)
- plxna4.S (plexin A4 S homeolog)
- pomgnt2.L (protein O-linked mannose N-acetylglucosaminyltransferase 2 (beta 1,4-) L homeolog)
- pou2f1.S (POU class 2 homeobox 1 S homeolog)
- prdm12.L (PR domain containing 12 L homeolog)
- prdm12.S (PR domain containing 12 S homeolog)
- ptf1a.L (pancreas associated transcription factor 1a L homeolog)
- rab5a.L (RAB5A, member RAS oncogene family L homeolog)
- rac1.L (Rac family small GTPase 1 L homeolog)
- rara.S (retinoic acid receptor alpha S homeolog)
- reln.L (reelin L homeolog)
- rhoa.L (ras homolog family member A L homeolog)
- robo1.L (roundabout guidance receptor 1 L homeolog)
- robo1.S (roundabout guidance receptor 1 S homeolog)
- sall1.S (spalt-like transcription factor 1 S homeolog)
- sall3.L (spalt-like transcription factor 3 L homeolog)
- sall3.S (spalt-like transcription factor 3 S homeolog)
- sclt1.L (sodium channel and clathrin linker 1 L homeolog)
- sclt1.S (sodium channel and clathrin linker 1 S homeolog)
- sema3a.L (semaphorin 3A L homeolog)
- sema3a.S (semaphorin 3A S homeolog)
- sh3rf1.S (SH3 domain containing ring finger 1 S homeolog)
- shh.L (sonic hedgehog L homeolog)
- shh.S (sonic hedgehog S homeolog)
- slc44a4.L (solute carrier family 44 member 4 L homeolog)
- slit2.S (slit guidance ligand 2 S homeolog)
- sox10.L (SRY-box 10 L homeolog)
- spast.L (spastin L homeolog)
- spast.S (spastin S homeolog)
- srpk2l.L (tyrosine-protein kinase SRK2-like L homeolog)
- stat3.L (signal transducer and activator of transcription 3 gene 1 L homeolog)
- ventx2.2.L (VENT homeobox 2, gene 2 L homeolog)
- ventx2.2.S (VENT homeobox 2, gene 2 S homeolog)
- ventx2.L (VENT homeobox 2 gene 1 L homeolog)
- ventx2.S (VENT homeobox 2 gene 1 S homeolog)
- vsx1.L (visual system homeobox 1 L homeolog)
- wnt11b.L (wingless-type MMTV integration site family, member 11B L homeolog)
- XB5969698.L (provisional ortholog of laminin subunit beta 4 L homeolog)
- zpr1.L (ZPR1 zinc finger L homeolog)
